Gene list: Pentanoyl-CoA
Species: Homo sapiens
Database: Harmonizome dataset HMDB Metabolites of Enzymes
Description: A short-chain fatty acyl-CoA that results from the formal condensation of the thiol group of coenzyme A with the carboxy group of pentanoic acid. (Chemical Entities of Biological Interest Ontology, CHEBI_15536)
Link: http://www.hmdb.ca/metabolites/HMDB13037
Set type: metabolite
Association: protein-metabolite associations by manual literature curation
Measurement: association by literature curation

Genes (101):
- TRMO (tRNA methyltransferase O)
- ACAD9 (acyl-CoA dehydrogenase family member 9)
- HADHA (hydroxyacyl-CoA dehydrogenase trifunctional multienzyme complex subunit alpha)
- HADHB (hydroxyacyl-CoA dehydrogenase trifunctional multienzyme complex subunit beta)
- ACOXL (acyl-CoA oxidase like)
- DBI (diazepam binding inhibitor, acyl-CoA binding protein)
- LPCAT3 (lysophosphatidylcholine acyltransferase 3)
- ACOT9 (acyl-CoA thioesterase 9)
- BCKDHA (branched chain keto acid dehydrogenase E1 subunit alpha)
- MOGAT1 (monoacylglycerol O-acyltransferase 1)
- ACBD3 (acyl-CoA binding domain containing 3)
- ACOT2 (acyl-CoA thioesterase 2)
- ACAD8 (acyl-CoA dehydrogenase family member 8)
- PPARA (peroxisome proliferator activated receptor alpha)
- ACOT7 (acyl-CoA thioesterase 7)
- SOAT2 (sterol O-acyltransferase 2)
- SLC27A2 (solute carrier family 27 member 2)
- AGPAT3 (1-acylglycerol-3-phosphate O-acyltransferase 3)
- ACOX1 (acyl-CoA oxidase 1)
- SOAT1 (sterol O-acyltransferase 1)
- ACBD4 (acyl-CoA binding domain containing 4)
- ACSBG1 (acyl-CoA synthetase bubblegum family member 1)
- GLYATL1 (glycine-N-acyltransferase like 1)
- ACADS (acyl-CoA dehydrogenase short chain)
- SCD (stearoyl-CoA desaturase)
- ACAD10 (acyl-CoA dehydrogenase family member 10)
- PECR (peroxisomal trans-2-enoyl-CoA reductase)
- DGAT2L6 (diacylglycerol O-acyltransferase 2 like 6)
- SLC27A3 (solute carrier family 27 member 3)
- BAAT (bile acid-CoA:amino acid N-acyltransferase)
- ACAA1 (acetyl-CoA acyltransferase 1)
- ACADSB (acyl-CoA dehydrogenase short/branched chain)
- GPAM (glycerol-3-phosphate acyltransferase, mitochondrial)
- ACSL1 (acyl-CoA synthetase long chain family member 1)
- FAR2 (fatty acyl-CoA reductase 2)
- ACBD7 (acyl-CoA binding domain containing 7)
- ACAD11 (acyl-CoA dehydrogenase family member 11)
- ACSL3 (acyl-CoA synthetase long chain family member 3)
- ACOT11 (acyl-CoA thioesterase 11)
- ACOT1 (acyl-CoA thioesterase 1)
- MECR (mitochondrial trans-2-enoyl-CoA reductase)
- SLC27A5 (solute carrier family 27 member 5)
- ACOX2 (acyl-CoA oxidase 2)
- DGAT1 (diacylglycerol O-acyltransferase 1)
- ACBD6 (acyl-CoA binding domain containing 6)
- ACSM4 (acyl-CoA synthetase medium chain family member 4)
- GNPAT (glyceronephosphate O-acyltransferase)
- LIPC (lipase C, hepatic type)
- GPAT3 (glycerol-3-phosphate acyltransferase 3)
- GPAT2 (glycerol-3-phosphate acyltransferase 2, mitochondrial)
- ALDH6A1 (aldehyde dehydrogenase 6 family member A1)
- ACADL (acyl-CoA dehydrogenase long chain)
- ACOT8 (acyl-CoA thioesterase 8)
- AGPAT1 (1-acylglycerol-3-phosphate O-acyltransferase 1)
- PPARD (peroxisome proliferator activated receptor delta)
- ACADVL (acyl-CoA dehydrogenase very long chain)
- LCLAT1 (lysocardiolipin acyltransferase 1)
- GLYAT (glycine-N-acyltransferase)
- ACOX3 (acyl-CoA oxidase 3, pristanoyl)
- ACADM (acyl-CoA dehydrogenase medium chain)
- FABP3 (fatty acid binding protein 3)
- AGPAT4 (1-acylglycerol-3-phosphate O-acyltransferase 4)
- IVD (isovaleryl-CoA dehydrogenase)
- SLC27A1 (solute carrier family 27 member 1)
- LPCAT4 (lysophosphatidylcholine acyltransferase 4)
- GPAT4 (glycerol-3-phosphate acyltransferase 4)
- ACSM1 (acyl-CoA synthetase medium chain family member 1)
- ACSBG2 (acyl-CoA synthetase bubblegum family member 2)
- AGPAT2 (1-acylglycerol-3-phosphate O-acyltransferase 2)
- ACSM2A (acyl-CoA synthetase medium chain family member 2A)
- BCKDHB (branched chain keto acid dehydrogenase E1 subunit beta)
- MOGAT2 (monoacylglycerol O-acyltransferase 2)
- DGAT2 (diacylglycerol O-acyltransferase 2)
- NUDT7 (nudix hydrolase 7)
- FAR1 (fatty acyl-CoA reductase 1)
- ACSL5 (acyl-CoA synthetase long chain family member 5)
- ECI2 (enoyl-CoA delta isomerase 2)
- GLYATL2 (glycine-N-acyltransferase like 2)
- ACSM5 (acyl-CoA synthetase medium chain family member 5)
- AGPAT5 (1-acylglycerol-3-phosphate O-acyltransferase 5)
- ACOT4 (acyl-CoA thioesterase 4)
- ACBD5 (acyl-CoA binding domain containing 5)
- ACSM3 (acyl-CoA synthetase medium chain family member 3)
- AWAT1 (acyl-CoA wax alcohol acyltransferase 1)
- AASDH (aminoadipate-semialdehyde dehydrogenase)
- ACSL4 (acyl-CoA synthetase long chain family member 4)
- MOGAT3 (monoacylglycerol O-acyltransferase 3)
- ACSM6 (acyl-CoA synthetase medium chain family member 6)
- ACSF3 (acyl-CoA synthetase family member 3)
- PPARG (peroxisome proliferator activated receptor gamma)
- ACSF2 (acyl-CoA synthetase family member 2)
- FABP2 (fatty acid binding protein 2)
- ACSM2B (acyl-CoA synthetase medium chain family member 2B)
- SLC27A4 (solute carrier family 27 member 4)
- BRD1 (bromodomain containing 1)
- AWAT2 (acyl-CoA wax alcohol acyltransferase 2)
- GCDH (glutaryl-CoA dehydrogenase)
- DBT (dihydrolipoamide branched chain transacylase E2)
- LPCAT1 (lysophosphatidylcholine acyltransferase 1)
- ACAA2 (acetyl-CoA acyltransferase 2)
- ACSL6 (acyl-CoA synthetase long chain family member 6)
